# S100G

Organism: Homo sapiens
Source: miEAA, miRTarBase mature

microRNAs (2):
- hsa-miR-1-3p
- hsa-miR-124-3p
